Gene list: GOBP__DE_NOVO_PROTEIN_FOLDING
Species: Mus musculus
Database: MSigDB 2026.2.Mm, GO biological process
Description: 'de novo' protein folding
Exact source: GO:0006458

Members (8):
Pbdc1, Telo2, Dnajc2, Entpd5, Lonp1, Sh3glb1, Tuba1a, Selenof
